# cd226

Organism: Homo sapiens
Source: Harmonizome dataset GeneRIF Biological Term Annotations
Set type: biological term
Association: gene-biological term associations from literature-supported statements describing functions of genes
Measurement: association by literature curation

CD226 molecule. This gene encodes a glycoprotein expressed on the surface of NK cells, platelets, monocytes and a subset of T cells. It is a member of the Ig-superfamily containing 2 Ig-like domains of the V-set. The protein mediates cellular adhesion of platelets and megakaryocytic cells to vascular endothelial cells. The protein also plays a role in megakaryocytic cell maturation. Alternative splicing results in multiple transcript variants. [provided by RefSeq, Jan 2015] (NCBI Entrez Gene Database, 10666)

Genes (7):
- TIGIT (T cell immunoreceptor with Ig and ITIM domains)
- ITGAL (integrin subunit alpha L)
- ITGB2 (integrin subunit beta 2)
- CD226 (CD226 molecule)
- ETS1 (ETS proto-oncogene 1, transcription factor)
- PVR (PVR cell adhesion molecule)
- JUN (Jun proto-oncogene, AP-1 transcription factor subunit)
